GO term: positive regulation of chemotaxis
Species: Macaca mulatta
Database: Gene Ontology annotations
Description: Any process that activates or increases the frequency, rate or extent of the directed movement of a motile cell or organism in response to a specific chemical concentration gradient.
Identifier: GO:0050921
Synonyms: up regulation of chemotaxis; up-regulation of chemotaxis; upregulation of chemotaxis
Parent terms: is a positive regulation of response to external stimulus; is a positive regulation of locomotion; is a regulation of chemotaxis
Regulates: positively regulates chemotaxis
Child terms with annotated genes: positive regulation of leukocyte chemotaxis (69); positive regulation of axon extension involved in axon guidance (4); positive regulation of negative chemotaxis (1); positive regulation of positive chemotaxis (16); positive regulation of smooth muscle cell chemotaxis (2); positive regulation of cell chemotaxis to fibroblast growth factor (2); positive regulation of astrocyte chemotaxis (1); positive regulation of endothelial cell chemotaxis (12)
Aspect: biological process
Evidence codes: IBA biological aspect of ancestor; IEA electronic annotation; ISS sequence or structural similarity

Genes annotated directly (4):
- F2RL1 (F2R like trypsin receptor 1): involved in, IEA; ISS
- PPM1F (protein phosphatase, Mg2+/Mn2+ dependent 1F): involved in, ISS
- RARRES2 (retinoic acid receptor responder 2): involved in, IEA; IBA
- TGFB1 (transforming growth factor beta 1): involved in, IEA; ISS

Genes annotated directly: involved in, IEA (9):
- AIF1 (allograft inflammatory factor 1)
- CCL26 (C-C motif chemokine ligand 26)
- CXCL12 (C-X-C motif chemokine ligand 12)
- PDGFB (platelet derived growth factor subunit B)
- PDGFRA (platelet derived growth factor receptor alpha)
- PDGFRB (platelet derived growth factor receptor beta)
- STX3 (syntaxin 3)
- THBS1 (thrombospondin 1)
- TREM2 (triggering receptor expressed on myeloid cells 2)

Further genes annotated to more specific terms (87):
- MCU (mitochondrial calcium uniporter)
- CCL1 (C-C motif chemokine ligand 1)
- SMOC2 (SPARC related modular calcium binding 2)
- PTK2B (protein tyrosine kinase 2 beta)
- PRKD1 (protein kinase D1)
- SCG2 (secretogranin II)
- PRKD2 (protein kinase D2)
- AKIRIN1 (akirin 1)
- HSPB1 (heat shock protein family B (small) member 1)
- VEGFA (vascular endothelial growth factor A)
- MAPK3 (mitogen-activated protein kinase 3)
- CCR1 (C-C motif chemokine receptor 1)
- CMKLR1 (chemerin chemokine-like receptor 1)
- THBS4 (thrombospondin 4)
- MDK (midkine)
- PTN (pleiotrophin)
- FPR2 (formyl peptide receptor 2)
- CCL19 (C-C motif chemokine ligand 19)
- IL16 (interleukin 16)
- CD74 (CD74 molecule)
- CCR6 (C-C motif chemokine receptor 6)
- OXSR1 (oxidative stress responsive kinase 1)
- CXCL10 (C-X-C motif chemokine ligand 10)
- ANO6 (anoctamin 6)
- CCL5 (C-C motif chemokine ligand 5)
- FGFR1 (fibroblast growth factor receptor 1)
- C3AR1 (complement C3a receptor 1)
- CCL3 (chemokine (C-C motif) ligand 3)
- CCL21 (C-C motif chemokine ligand 21)
- CAMK1D (calcium/calmodulin dependent protein kinase ID)
- WNT5A (Wnt family member 5A)
- ADAM17 (ADAM metallopeptidase domain 17)
- LGMN (legumain)
- WNK1 (WNK lysine deficient protein kinase 1)
- FGF16 (fibroblast growth factor 16)
- MEGF8 (multiple EGF like domains 8)
- NCKAP1L (NCK associated protein 1 like)
- VEGFC (vascular endothelial growth factor C)
- RAC2 (Rac family small GTPase 2)
- TNFSF18 (TNF superfamily member 18)
- CCL7 (C-C motif chemokine ligand 7)
- IL23A (interleukin 23 subunit alpha)
- CDH13 (cadherin 13)
- CXCL17 (C-X-C motif chemokine ligand 17)
- KDR (kinase insert domain receptor)
- EDN2 (endothelin 2)
- A0A5F7ZLK6
- F7 (coagulation factor VII)
- BMPR2 (bone morphogenetic protein receptor type 2)
- FGF18 (fibroblast growth factor 18)
- EDN3 (endothelin 3)
- STK39 (serine/threonine kinase 39)
- P2RX4 (purinergic receptor P2X 4)
- MSTN (myostatin)
- CXCL8 (C-X-C motif chemokine ligand 8)
- MOSPD2 (motile sperm domain containing 2)
- VEGFD (vascular endothelial growth factor D)
- MET (MET proto-oncogene, receptor tyrosine kinase)
- CCR7 (C-C motif chemokine receptor 7)
- MAPK1 (mitogen-activated protein kinase 1)
- CX3CR1 (C-X3-C motif chemokine receptor 1)
- C5AR1 (complement C5a receptor 1)
- F3 (coagulation factor III, tissue factor)
- ADAM10 (ADAM metallopeptidase domain 10)
- DAPK2 (death associated protein kinase 2)
- C1QBP (complement C1q binding protein)
- PGF (placental growth factor)
- IL12A (interleukin 12A)
- PERP (p53 apoptosis effector related to PMP22)
- RAC1 (Rac family small GTPase 1)
- SPI1 (Spi-1 proto-oncogene)
- NTRK3 (neurotrophic receptor tyrosine kinase 3)
- TRPV4 (transient receptor potential cation channel subfamily V member 4)
- NTF3 (neurotrophin 3)
- CALR (calreticulin)
- VEGFB (vascular endothelial growth factor B)
- DNM1L (dynamin 1 like)
- SLIT2 (slit guidance ligand 2)
- CXCL13 (C-X-C motif chemokine ligand 13)
- CCR2 (C-C motif chemokine receptor 2)
- CREB3 (cAMP responsive element binding protein 3)
- DSCAM (DS cell adhesion molecule)
- CSF1 (colony stimulating factor 1)
- PLA2G7 (phospholipase A2 group VII)
- SERPINE1 (serpin family E member 1)
- GAS6 (growth arrest specific 6)
- SWAP70 (switching B cell complex subunit SWAP70)
